ZNF324B (zinc finger protein 324B)
Homo sapiens, ChEA3 tissue library, ovary

Content: genes co-expressed with the factor in samples of this tissue

Co-expressed genes (300):
MIXL1, TUBE1, ZNF70, BNIP3P41, RPL32P3, HOXB13, AC006386.1, AC012005.1, TBCK, TRIM6, CAPN3, RP11-58E21.1, TMEM182, ADAM3A, RAB6D, BCL7B, ORC4, GEMIN6, RP1-164F3.8, AL136097.1, RPSAP48, CIROZ, PACRGL, RP11-1221G12.2, MINAR2,
RP11-10O17.1, SULT1B1, UBXN8, ZSCAN22, ZNF583, AL358113.1, ACOD1, DHX37, AC009967.3, SLC60A2P1, RP11-354K4.1, APOBEC2, DLL4, ETFB, AC009060.2, DSC2, KRT18P15, ZNF2, FNBP4, MRPL57P8, RP11-308D16.2, RP11-346C16.1, MTND4P16, SLC4A1, KB-1980E6.2,
EIF3FP1, MAN1C1, PPP1R42, LLNLF-187D8.1, AC012066.1, DNAJC30, ADAMTS7P4, MTCO1P25, SLC41A2, STMND1, MPHOSPH9, HTN3, TMPRSS11BNL, PDCD6IPP2, CALHM5, YWHAQP5, GOT2P2, XXBAC-BPG181M17.5, TAS2R39, PKD1L2, AC073551.1, BCO2, MAPRE3, MT1B, TMEM161B,
CECR2, MARCKSL1P2, GBP1P1, LRRFIP1P1, RP11-429A20.2, SLC47A2, LRRC37BP1, FHIT, RPP14, ERCC4, TRBV12-4, GJB7, RP11-345P4.6, CKAP2L, ZFAT, TNPO1P1, NADK2, ZNF80, AC006509.7, RPL7P35, ST13P2, ZNF549, TCF25, SLC26A8, PLD5,
CES3, SHOX, FTO, ZNF646, TMEM220, RP11-476C8.2, RP11-434C1.6, RPTN, PTPN18, GALT, ZNF596, SH2D3A, PSPN, RP4-701O16.5, GLIPR1L2, APOBEC3C, CARD14, TRMT10B, CLIC4P1, SLC71A3P, BIVM-ERCC5, FOXI2, SMYD1, RP11-358L22.2, GPR52,
ZNF329, CFL1P5, GRAMD4P7, PLEKHD1, RBM22P13, SLITRK5, PCBD2, PLEKHG6, FAM20A, AC016582.2, ANKRD7, AC019178.2, KPNA5, TRIM22, MAPK6P4, ENOSF1, PSG3, GOT2P3, AC004953.1, ITK, CACNG8, RPSAP36, LRRC37A7P, CD300E, LINC03042,
RP11-697H10.1, ZNF385C, LRRC69, ABCB10P1, RP11-472I20.6, SAR1AP1, GOT2, WI2-89927D4.1, IL3, PLA2G4B, DPY19L1P1, CDRT15P5, EIF5AP4, FGGY, LUZP2, PNPLA8, PRLHR, MAPK6P2, SLC35D4, GRHL3, PLA2G4D, HLFP1, RP11-618I10.4, RP11-381O7.3, SLC16A2,
RPL32P35, DUSP7, TAAR3P, AC002069.5, OR2T11, SETP6, SIGLEC30P, AC062016.3, RP11-10A2.1, TTC23, RP11-790I12.6, RND1, RP11-617J18.1, RNF222, FRMPD1, PALMD, ARL6IP1P2, CEP57L1, RP11-38O14.5, G6PC2, INSC, BOLL, CEP250, FRG2LP, IFIT6P,
VSIG1, KCNJ2, RP11-571M6.15, GMPS, DNAAF4, UGT1A12P, IL17RD, ACBD7, POM121L4P, RP11-618N24.1, SRARP, SNTG1, OR6J1, SCGB3A2, TMEM138, DMGDH, RNF138P1, ZNF814, RPL17P17, RP11-545G3.2, HNRNPA3P6, CPHL1P, DIPK2B, BICRA, RP11-151H2.3,
ATAD3C, EIF3EP2, RP11-192M23.1, RP11-324H7.1, RP11-488C13.1, VPS33A, TMEM169, RP11-404G16.2, RP11-35N6.6, TBC1D13, LRRN4CL, RP11-795F19.5, PLA2G6, NR3C2, LRRC36, RNF223, FARP2, TCP11L1, HTN1, EFHD2, FAM227B, AC004386.4, RP11-2I17.1, KCNB1, NAP1L6P,
CATIP, FTOP1, FCN3, LST1, ILDR2, METTL22, TAS2R30, KLRK1, TUBB8P6, RP11-15G8.1, TRIM24, AC018463.4, AC013429.5, TNFRSF11A, FAM90A11, RP11-680L20.1, DGAT2, APOC4, TMEM78, ZIM3, PTPN6, FSAF1, F2RL3, MTND5P2, AC108925.1,
TBX6, PPP1R14BP2, PCDHB1, UTS2B, RP11-454F8.2, DUX4L51, RP11-357K9.2, ANKS4B, SYMPK, OPA3, AC010287.1, RP11-419C5.2, LRRC74BNL, METTL15P1, THSD7A, NHP2P1, MYL6BP1, MLLT3, OR51G2, CCL14, BAIAP2L1, CTC-359D24.3, CTD-2104P17.1, FBXO25, CNOT2
